# exocytic vesicle

Organism: Xenopus tropicalis
Source: Gene Ontology annotations
Aspect: cellular component
Evidence codes: IBA biological aspect of ancestor

A transport vesicle that mediates transport from an intracellular compartment to the plasma membrane, and fuses with the plasma membrane to release various cargo molecules, such as proteins or hormones, by exocytosis.

Genes annotated directly: is active in, IBA (22):
syt1 syt5 LOC100497338 syt13 syt3 syt12 unc13d sytl4 sytl1 syt10 syt4 syt15 syt6 syt17 sytl5 syt11 sytl2 LOC100496796 syt9 syt2 syt8 LOC100486361

Further genes annotated to more specific terms (102):
amph, ap2m1, atp6ap2, atp6v0a1, atp6v0c, atp6v1b2, atp6v1g1, atp6v1g2, atp6v1g3, bdnf, bin1, borcs5, cdk16, clcn3, clcn4, clcn5, clta, cltb, cops4, cops5, dnm1l, doc2a, dtnbp1, lamp5, LOC101732756,
mctp1, mctp2, ngf, ntf4, otof, phaf1, picalm, picalml, pick1, ppip5k1, ptprd, rab12, rab13, rab23, rab27a, rab27b, rab37, rab3b, rab3c, rab3d, rab40b, rab40c, rab8a, rab8b, rabac1,
rogdi, rph3a, scamp5, sema4c, septin4, septin5, septin5.2, septin8, slc17a5, slc17a6, slc17a7, slc17a8, slc18a1, slc18a1.3, slc18a1.4, slc18a1.5, slc18a1.7, slc18a1.8, slc18a2, slc30a3, slc32a1, slc6a17, slc9b2, snap91, snapin,
snca, ston1, stx12, stx1a, stx7, sv2a, sv2b, sv2c, svop, syn1, syn2, syn3, syndig1, syngr3, syngr4, synpr, syp, sypl1, sypl2, syt7, tmem163, tmem230, trim9, tsnare1, unc13a,
unc13b, unc13c

Identifier: GO:0070382
Synonyms: exocytic constitutive secretory pathway transport vesicle; exocytotic vesicle
Parent terms: is a transport vesicle; is a secretory vesicle
Child terms with annotated genes: synaptic vesicle (109); exocytic vesicle membrane (68)
